chordate embryonic development
Homo sapiens, miEAA, miRPathDB GO Biological process mature

microRNAs (58):
hsa-miR-6739-5p, hsa-miR-6733-5p, hsa-miR-128-1-5p, hsa-miR-126-3p, hsa-miR-200c-3p, hsa-miR-892a, hsa-miR-4318, hsa-miR-200b-3p, hsa-miR-199a-5p, hsa-miR-4467, hsa-miR-29b-1-5p, hsa-miR-101-3p, hsa-miR-27a-3p, hsa-miR-376c-3p, hsa-miR-4693-5p, hsa-miR-451a, hsa-miR-140-5p, hsa-miR-4666a-3p, hsa-miR-223-3p, hsa-miR-133a-3p, hsa-miR-34a-5p, hsa-miR-200a-3p, hsa-miR-5003-5p, hsa-miR-378a-3p, hsa-miR-497-5p,
hsa-miR-21-5p, hsa-miR-203a-3p, hsa-miR-125a-5p, hsa-miR-185-5p, hsa-miR-141-3p, hsa-miR-6820-5p, hsa-miR-218-5p, hsa-miR-574-3p, hsa-miR-31-5p, hsa-miR-518c-3p, hsa-miR-206, hsa-miR-4441, hsa-miR-133b, hsa-miR-663a, hsa-miR-219a-5p, hsa-miR-138-5p, hsa-miR-2110, hsa-miR-33b-5p, hsa-miR-22-3p, hsa-miR-128-3p, hsa-miR-3153, hsa-miR-100-5p, hsa-miR-339-3p, hsa-miR-205-5p, hsa-miR-135b-5p,
hsa-miR-18a-5p, hsa-miR-221-3p, hsa-miR-424-5p, hsa-miR-196b-5p, hsa-miR-491-5p, hsa-miR-33a-5p, hsa-miR-9-5p, hsa-miR-429
